Compound: PROPIOLACTONE
Species: Homo sapiens
Database: Probes & Drugs

Targets (4):
- ALDH1A1 (aldehyde dehydrogenase 1 family member A1): biochemical pActivity 4.4
- LMNA (lamin A/C): biochemical pActivity 4.45
- TP53 (tumor protein p53): biochemical pActivity 6.6
- TSHR (thyroid stimulating hormone receptor): biochemical pActivity 4.9
